Disease: malignant neoplasm of large intestine stage IIa
Species: Homo sapiens
Database: DisGeNET, all sources
UMLS: C4721919
Class: Neoplastic Process

Score below 0.1, mostly text-mined (10):
- SERPINA3 (serpin family A member 3)
- ACTG1 (actin gamma 1)
- ACTG2 (actin gamma 2, smooth muscle)
- CEACAM5 (CEA cell adhesion molecule 5)
- GUCY2C (guanylate cyclase 2C)
- FHL5 (four and a half LIM domains 5)
- ACOT7 (acyl-CoA thioesterase 7)
- ACTBL2 (actin beta like 2)
- POTEKP (POTE ankyrin domain family member K, pseudogene)
- POTEM (POTE ankyrin domain family member M)
